Organism: Homo sapiens
Source: miEAA, NPInter mature

microRNAs (71):
hsa-miR-32-3p, hsa-miR-30a-3p, hsa-miR-1253, hsa-miR-640, hsa-miR-100-3p, hsa-miR-30c-1-3p, hsa-miR-30b-3p, hsa-miR-616-3p, hsa-miR-194-5p, hsa-miR-302a-3p, hsa-miR-664a-3p, hsa-miR-374b-3p, hsa-miR-106a-3p, hsa-miR-1249-3p, hsa-miR-384, hsa-miR-149-3p, hsa-miR-612, hsa-miR-3171, hsa-miR-1324, hsa-miR-338-3p, hsa-miR-498-5p, hsa-miR-372-3p, hsa-miR-199a-3p, hsa-miR-181c-3p, hsa-miR-187-3p,
hsa-miR-222-3p, hsa-miR-3143, hsa-miR-892b, hsa-miR-373-3p, hsa-miR-330-3p, hsa-miR-1285-3p, hsa-miR-30e-3p, hsa-miR-889-3p, hsa-miR-761, hsa-miR-3074-3p, hsa-miR-383-5p, hsa-miR-562, hsa-miR-3156-5p, hsa-miR-548h-5p, hsa-miR-545-3p, hsa-miR-320b, hsa-miR-194-3p, hsa-miR-548n, hsa-miR-339-3p, hsa-miR-2278, hsa-miR-16-2-3p, hsa-miR-195-3p, hsa-miR-647, hsa-miR-765, hsa-miR-614,
hsa-miR-411-3p, hsa-miR-302c-3p, hsa-miR-379-3p, hsa-miR-4291, hsa-miR-155-3p, hsa-miR-105-3p, hsa-miR-936, hsa-miR-199b-3p, hsa-miR-323a-3p, hsa-miR-30d-3p, hsa-miR-548p, hsa-miR-3129-5p, hsa-miR-548c-3p, hsa-miR-1265, hsa-miR-302b-3p, hsa-miR-302d-3p, hsa-miR-214-3p, hsa-miR-298, hsa-miR-490-3p, hsa-miR-505-3p, hsa-miR-3155a

microRNA set: CMAS
